PMC6526899 F4
Homo sapiens, Enrichr library PFOCR Pathways 2023

Study: PMC6526899
Set type: genes read from a pathway figure of a published paper
Resource: https://pfocr.wikipathways.org/

Genes (29):
ACADSB, ALDH3A1, ALDH6A1, DBT, DHX58, ECH1, ETFA, FH, FLNB, HSPE1, IDH1, IDH3G, ITIH4, KNG1, KNG2, MRPL12, MRPL30, MRPL42, MRPL9, MRPS15, MRPS28, MX2, OAS2, OLA1, PCCA,
PCCB, PTCD3, RTP4, SLC25A20
